Organism: Homo sapiens
Source: Human Protein Atlas

Genes (248):
- ABCB5: (group enriched, 219.9 nCPM)
- ABCC11: (cell type enhanced, 49.9 nCPM)
- ACCSL: (group enriched, 10.3 nCPM)
- ADGRG1: (cell type enhanced, 227.3 nCPM)
- AEBP1: (cell type enhanced, 129.5 nCPM)
- AKAP12: (cell type enhanced, 615.6 nCPM)
- ALX1: (cell type enriched, 113.2 nCPM)
- ANKRD39: (cell type enhanced, 8.7 nCPM)
- AP3M2 (adaptor related protein complex 3 subunit mu 2): (cell type enhanced, 103.5 nCPM)
- APCDD1: (cell type enhanced, 101.4 nCPM)
- APOD: (cell type enhanced, 1181.0 nCPM)
- APOE: (cell type enhanced, 3427.4 nCPM)
- ARMCX1 (armadillo repeat containing X-linked 1): (cell type enhanced, 59.8 nCPM)
- ARSI: (cell type enhanced, 29.4 nCPM)
- ASB11: (cell type enhanced, 19.1 nCPM)
- ASB9: (cell type enhanced, 22.6 nCPM)
- ASPA: (cell type enhanced, 104.0 nCPM)
- BACE2: (cell type enhanced, 670.0 nCPM)
- BCAN: (group enriched, 336.8 nCPM)
- BCL2: (cell type enhanced, 1004.4 nCPM)
- BIRC7: (cell type enhanced, 36.9 nCPM)
- BNC2 (basonuclin zinc finger protein 2): (cell type enhanced, 526.7 nCPM)
- C10orf90: (cell type enhanced, 111.0 nCPM)
- C1orf198: (cell type enhanced, 78.5 nCPM)
- C3orf70: (cell type enhanced, 57.2 nCPM)
- C4orf46: (cell type enhanced, 30.7 nCPM)
- CA14: (group enriched, 74.2 nCPM)
- CABLES1: (cell type enhanced, 355.7 nCPM)
- CAV1: (cell type enhanced, 538.0 nCPM)
- CAVIN3: (cell type enhanced, 212.0 nCPM)
- CCDC154 (coiled-coil domain containing 154): (cell type enhanced, 11.7 nCPM)
- CD99: (cell type enhanced, 777.5 nCPM)
- CDC42EP3: (cell type enhanced, 563.7 nCPM)
- CDH3: (cell type enhanced, 242.5 nCPM)
- CDK2: (group enriched, 141.9 nCPM)
- CEP72: (cell type enhanced, 181.5 nCPM)
- CHADL: (cell type enhanced, 45.7 nCPM)
- CHCHD6: (cell type enhanced, 455.3 nCPM)
- CHMP1B: (cell type enhanced, 2.3 nCPM)
- CHRNA9: (cell type enhanced, 2.0 nCPM)
- CHSY3: (cell type enhanced, 411.6 nCPM)
- CLCN7: (cell type enhanced, 112.0 nCPM)
- CLEC12B: (group enriched, 155.8 nCPM)
- CNTF: (cell type enhanced, 2.0 nCPM)
- COL24A1: (cell type enhanced, 152.6 nCPM)
- CPEB2: (cell type enhanced, 436.8 nCPM)
- CRYM: (cell type enhanced, 44.2 nCPM)
- CSPG4: (cell type enhanced, 39.2 nCPM)
- CTSF: (cell type enhanced, 203.4 nCPM)
- CTSK: (cell type enhanced, 95.4 nCPM)
- CTXND1 (cortexin domain containing 1): (cell type enhanced, 78.5 nCPM)
- CYB561A3: (group enriched, 530.3 nCPM)
- CYB561D2 (cytochrome b561 family member D2): (cell type enhanced, 2.0 nCPM)
- CYGB: (cell type enhanced, 133.4 nCPM)
- CYP2U1: (cell type enhanced, 43.2 nCPM)
- CYSLTR2: (cell type enhanced, 83.6 nCPM)
- CYTH3: (cell type enhanced, 575.7 nCPM)
- DCHS1 (dachsous cadherin-related 1): (cell type enhanced, 15.1 nCPM)
- DCT: (cell type enriched, 9101.9 nCPM)
- DIPK1B: (cell type enhanced, 33.3 nCPM)
- DLX2: (cell type enhanced, 4.1 nCPM)
- DNAI3: (cell type enhanced, 363.6 nCPM)
- DOCK10: (cell type enhanced, 475.7 nCPM)
- DSTYK: (cell type enhanced, 288.6 nCPM)
- EDNRB (endothelin receptor type B): (cell type enhanced, 750.2 nCPM)
- EEF1AKMT4: (cell type enhanced, 2.0 nCPM)
- EGLN3: (cell type enhanced, 419.4 nCPM)
- EMP3: (cell type enhanced, 1040.7 nCPM)
- EN2: (cell type enhanced, 5.6 nCPM)
- ENSG00000284969: (cell type enhanced, 4.0 nCPM)
- EPHA5: (cell type enhanced, 120.9 nCPM)
- EPS15: (cell type enhanced, 745.5 nCPM)
- ETS1: (cell type enhanced, 278.6 nCPM)
- EVA1A (eva-1 homolog A, regulator of programmed cell death): (cell type enhanced, 56.6 nCPM)
- FAM178B: (cell type enhanced, 42.2 nCPM)
- FARP2: (cell type enhanced, 300.1 nCPM)
- FBLN7: (cell type enhanced, 28.9 nCPM)
- FCRLA: (cell type enhanced, 26.9 nCPM)
- FEZ1: (cell type enhanced, 139.6 nCPM)
- FGFBP2: (group enriched, 96.2 nCPM)
- FMN1: (cell type enhanced, 970.4 nCPM)
- FOXD3: (cell type enhanced, 15.1 nCPM)
- GALNTL6: (cell type enhanced, 388.9 nCPM)
- GAS2L3: (cell type enhanced, 54.3 nCPM)
- GJB1: (cell type enhanced, 44.3 nCPM)
- GMPR (guanosine monophosphate reductase): (cell type enhanced, 356.3 nCPM)
- GOLGA7B: (cell type enhanced, 22.2 nCPM)
- GPM6B: (cell type enhanced, 877.3 nCPM)
- GPNMB (glycoprotein nmb): (cell type enhanced, 1123.6 nCPM)
- GPR137B: (cell type enhanced, 317.9 nCPM)
- GPR143: (cell type enhanced, 321.7 nCPM)
- GPR155: (cell type enhanced, 404.1 nCPM)
- GPX8: (cell type enhanced, 50.4 nCPM)
- GSTT2: (cell type enhanced, 5.6 nCPM)
- GYPC: (cell type enhanced, 397.6 nCPM)
- H3-7: (cell type enhanced, 1.0 nCPM)
- HACD1: (cell type enhanced, 147.7 nCPM)
- HACL2: (cell type enhanced, 148.0 nCPM)
- HEY1: (cell type enhanced, 43.7 nCPM)
- HHATL: (cell type enhanced, 33.0 nCPM)
- HHLA1: (cell type enhanced, 2.0 nCPM)
- HMCN1: (cell type enhanced, 210.6 nCPM)
- HMG20B: (cell type enhanced, 252.8 nCPM)
- HOXC9: (cell type enhanced, 12.4 nCPM)
- HPSE2: (cell type enhanced, 245.2 nCPM)
- HR: (cell type enhanced, 38.5 nCPM)
- HSF4: (cell type enhanced, 38.1 nCPM)
- HYCC1: (cell type enhanced, 257.2 nCPM)
- IFI27L2 (interferon alpha inducible protein 27 like 2): (cell type enhanced, 250.0 nCPM)
- INPP4B: (cell type enhanced, 1699.8 nCPM)
- IRF4: (cell type enhanced, 167.3 nCPM)
- IRX5: (cell type enhanced, 36.0 nCPM)
- KCNAB2: (cell type enhanced, 201.6 nCPM)
- KCNE4: (cell type enhanced, 85.2 nCPM)
- KCNE5: (cell type enhanced, 4.1 nCPM)
- KCNIP3: (cell type enhanced, 31.6 nCPM)
- KCNJ13: (cell type enhanced, 38.6 nCPM)
- KIAA1549L: (cell type enhanced, 218.6 nCPM)
- KIT: (cell type enhanced, 649.5 nCPM)
- KRT27: (cell type enhanced, 8.1 nCPM)
- L1CAM: (cell type enhanced, 47.9 nCPM)
- LCE2A: (cell type enriched, 4.3 nCPM)
- LCE5A: (cell type enhanced, 2.0 nCPM)
- LEF1: (cell type enhanced, 213.5 nCPM)
- LGALS1: (cell type enhanced, 1948.2 nCPM)
- LGI3: (cell type enhanced, 74.4 nCPM)
- LRRN4CL: (cell type enhanced, 25.6 nCPM)
- LYSET: (cell type enhanced, 2.2 nCPM)
- LYST: (cell type enhanced, 779.3 nCPM)
- LZTS1 (leucine zipper tumor suppressor 1): (cell type enhanced, 121.3 nCPM)
- MCHR1: (cell type enhanced, 6.2 nCPM)
- MCOLN3: (cell type enhanced, 280.9 nCPM)
- MFAP2 (microfibril associated protein 2): (cell type enhanced, 3.0 nCPM)
- MFSD12: (cell type enhanced, 313.6 nCPM)
- MIA: (group enriched, 109.6 nCPM)
- MITF: (cell type enhanced, 2101.2 nCPM)
- MLANA: (cell type enriched, 2723.9 nCPM)
- MLEC: (cell type enhanced, 433.9 nCPM)
- MLPH: (cell type enhanced, 175.7 nCPM)
- MMP17: (cell type enhanced, 86.9 nCPM)
- MSANTD3-TMEFF1: (cell type enhanced, 8.0 nCPM)
- MSANTD7: (group enriched, 2.3 nCPM)
- MSC: (cell type enhanced, 50.7 nCPM)
- MTHFD1L: (cell type enhanced, 766.7 nCPM)
- MXI1: (cell type enhanced, 341.9 nCPM)
- MYO10: (cell type enhanced, 829.4 nCPM)
- MYO5A: (cell type enhanced, 1050.7 nCPM)
- MYOC: (group enriched, 64.4 nCPM)
- NICOL1: (cell type enhanced, 483.2 nCPM)
- NSG1: (cell type enhanced, 447.4 nCPM)
- OCA2 (OCA2 melanosomal transmembrane protein): (cell type enhanced, 242.2 nCPM)
- OR7C1: (cell type enhanced, 44.0 nCPM)
- ORAI3: (cell type enhanced, 4.3 nCPM)
- OSTM1: (cell type enhanced, 443.4 nCPM)
- OTUD7B: (cell type enhanced, 252.0 nCPM)
- OXER1: (cell type enhanced, 5.1 nCPM)
- P2RX7: (cell type enhanced, 194.7 nCPM)
- PABPC5: (cell type enhanced, 12.0 nCPM)
- PAG1 (phosphoprotein membrane anchor with glycosphingolipid microdomains 1): (cell type enhanced, 842.8 nCPM)
- PAX3: (group enriched, 374.3 nCPM)
- PCDH11X: (cell type enhanced, 197.4 nCPM)
- PCSK2: (cell type enhanced, 450.8 nCPM)
- PHLPP1: (cell type enhanced, 965.5 nCPM)
- PIR: (cell type enhanced, 202.1 nCPM)
- PKNOX2: (cell type enhanced, 181.5 nCPM)
- PLEKHA5: (cell type enhanced, 1780.6 nCPM)
- PLOD3: (cell type enhanced, 110.4 nCPM)
- PLPPR4: (cell type enhanced, 182.1 nCPM)
- PMEL: (group enriched, 3051.8 nCPM)
- PMP22: (cell type enhanced, 443.3 nCPM)
- PRELP: (cell type enhanced, 292.2 nCPM)
- PRKD3: (cell type enhanced, 342.2 nCPM)
- PRKG2: (cell type enhanced, 48.8 nCPM)
- PRODH: (group enriched, 4.5 nCPM)
- PTPRM: (cell type enhanced, 1194.2 nCPM)
- QPCT: (group enriched, 857.0 nCPM)
- RAB32: (cell type enhanced, 306.6 nCPM)
- RAB38: (cell type enhanced, 141.2 nCPM)
- RB1: (cell type enhanced, 563.5 nCPM)
- RENBP: (cell type enhanced, 52.1 nCPM)
- RETSAT: (cell type enhanced, 105.4 nCPM)
- RFTN2: (cell type enhanced, 121.6 nCPM)
- RHOJ: (cell type enhanced, 69.8 nCPM)
- RTN4RL2: (cell type enhanced, 8.0 nCPM)
- RUNX3: (cell type enhanced, 109.5 nCPM)
- RXRG: (cell type enhanced, 26.8 nCPM)
- S100A1: (cell type enhanced, 208.7 nCPM)
- S100B: (cell type enhanced, 211.1 nCPM)
- SCRG1: (cell type enhanced, 40.5 nCPM)
- SDCBP: (cell type enhanced, 1317.4 nCPM)
- SEMA3C: (cell type enhanced, 719.7 nCPM)
- SEPTIN3: (cell type enhanced, 20.3 nCPM)
- SERPINE2: (cell type enhanced, 361.7 nCPM)
- SGCD: (cell type enhanced, 722.7 nCPM)
- SIGIRR: (cell type enhanced, 150.9 nCPM)
- SLC16A10: (cell type enhanced, 400.0 nCPM)
- SLC1A4: (cell type enhanced, 245.3 nCPM)
- SLC24A5: (cell type enhanced, 199.0 nCPM)
- SLC35B2: (cell type enhanced, 84.2 nCPM)
- SLC45A2: (cell type enhanced, 36.5 nCPM)
- SLC5A10: (cell type enhanced, 33.4 nCPM)
- SLC5A4 (solute carrier family 5 member 4): (cell type enhanced, 6.6 nCPM)
- SLC6A15: (cell type enhanced, 182.7 nCPM)
- SLC6A17: (cell type enhanced, 71.6 nCPM)
- SLCO4A1 (solute carrier organic anion transporter family member 4A1): (cell type enhanced, 102.7 nCPM)
- SLITRK2: (cell type enhanced, 53.3 nCPM)
- SMIM10: (cell type enhanced, 34.6 nCPM)
- SMIM29: (cell type enhanced, 101.1 nCPM)
- SNAI2: (cell type enhanced, 141.8 nCPM)
- SNCA: (cell type enhanced, 876.2 nCPM)
- SNX25: (cell type enhanced, 360.0 nCPM)
- SORCS1 (sortilin related VPS10 domain containing receptor 1): (cell type enhanced, 262.8 nCPM)
- SOX10: (group enriched, 167.7 nCPM)
- SOX5 (SRY-box transcription factor 5): (cell type enhanced, 1416.3 nCPM)
- SRPX: (cell type enhanced, 80.5 nCPM)
- ST3GAL6: (cell type enhanced, 428.0 nCPM)
- ST6GALNAC2 (ST6 N-acetylgalactosaminide alpha-2,6-sialyltransferase 2): (cell type enhanced, 75.2 nCPM)
- ST8SIA6: (cell type enhanced, 268.7 nCPM)
- STK32A: (cell type enhanced, 107.1 nCPM)
- STX7: (cell type enhanced, 364.4 nCPM)
- STXBP6: (cell type enhanced, 357.4 nCPM)
- SUSD5: (cell type enhanced, 25.4 nCPM)
- SYNGR1: (cell type enhanced, 192.9 nCPM)
- TBC1D16: (cell type enhanced, 190.2 nCPM)
- TFAP2A: (cell type enhanced, 387.8 nCPM)
- TFAP2B: (cell type enhanced, 231.0 nCPM)
- TIMP2: (cell type enhanced, 403.7 nCPM)
- TMEM272: (group enriched, 6.3 nCPM)
- TMEM47: (cell type enhanced, 76.0 nCPM)
- TPBGL: (group enriched, 4.2 nCPM)
- TPPP3: (cell type enhanced, 505.7 nCPM)
- TRAK2: (cell type enhanced, 230.0 nCPM)
- TRIB2: (cell type enhanced, 129.0 nCPM)
- TRPM1: (group enriched, 201.7 nCPM)
- TRPV2: (cell type enhanced, 54.3 nCPM)
- TSGA10IP: (group enriched, 33.5 nCPM)
- TSPAN4: (cell type enhanced, 175.1 nCPM)
- TUBB2B (tubulin beta 2B class IIb): (cell type enhanced, 135.3 nCPM)
- TUBB4A: (cell type enhanced, 35.2 nCPM)
- TYR: (cell type enriched, 1259.5 nCPM)
- TYRP1: (group enriched, 4717.1 nCPM)
- VAMP5: (cell type enhanced, 303.8 nCPM)
- VAT1: (cell type enhanced, 192.7 nCPM)
- VIM: (cell type enhanced, 4296.4 nCPM)
- ZC3H12C: (cell type enhanced, 241.0 nCPM)
- ZNF106: (cell type enhanced, 382.5 nCPM)
- ZNF311: (cell type enhanced, 4.1 nCPM)
- ZNF749: (cell type enhanced, 25.6 nCPM)

Gene class: Elevated expression in Melanocytes (cell type)
